Phenotype: Aplastic clavicle
Species: Homo sapiens
Database: Human Phenotype Ontology gene annotations
Description: Absence of the clavicles as a developmental defect.
Identifier: HP:0006660
Synonyms: Absent clavicles; Absent collarbone; Aplastic clavicles
Parent terms: is a Aplasia/Hypoplasia of the clavicles

Genes with this phenotype in their diseases (19):
- PIGL (phosphatidylinositol glycan anchor biosynthesis class L): CHIME syndrome (ORPHA:3474, frequent)
- CDC6 (cell division cycle 6): Ear-patella-short stature syndrome (ORPHA:2554, frequent)
- KIAA0586 (KIAA0586): short-rib thoracic dysplasia 14 with polydactyly (OMIM:616546, 1/8)
- ATP7A (ATPase copper transporting alpha): Occipital horn syndrome (ORPHA:198, occasional)
- PTH1R (parathyroid hormone 1 receptor): Blomstrand lethal chondrodysplasia (ORPHA:50945, very frequent)
- PTDSS1 (phosphatidylserine synthase 1): Lenz-Majewski hyperostotic dysplasia (ORPHA:2658, very frequent)
- RNU4ATAC (RNA, U4atac small nuclear): Microcephalic osteodysplastic primordial dwarfism types I and III (ORPHA:2636, very frequent)
- CTSK (cathepsin K): pycnodysostosis (OMIM:265800)
- RUNX2 (RUNX family transcription factor 2): cleidocranial dysplasia 1 (OMIM:119600, 2/3)
- CDT1 (chromatin licensing and DNA replication factor 1): Ear-patella-short stature syndrome (ORPHA:2554, frequent)
- GMNN (geminin DNA replication inhibitor): Ear-patella-short stature syndrome (ORPHA:2554, frequent)
- SALL4 (spalt like transcription factor 4): IVIC syndrome (ORPHA:2307, occasional)
- ORC1 (origin recognition complex subunit 1): Ear-patella-short stature syndrome (ORPHA:2554, frequent)
- ORC4 (origin recognition complex subunit 4): Ear-patella-short stature syndrome (ORPHA:2554, frequent)
- CBFB (core-binding factor subunit beta): cleidocranial dysplasia 2 (OMIM:620099, 1/7)
- CDC45 (cell division cycle 45): Ear-patella-short stature syndrome (ORPHA:2554, frequent)
- FIG4 (FIG4 phosphoinositide 5-phosphatase): Yunis-Varon syndrome (OMIM:216340, 21/26)
- ORC6 (origin recognition complex subunit 6): Ear-patella-short stature syndrome (ORPHA:2554, frequent)
- RNU12 (RNA, U12 small nuclear): Craniosynostosis-anal anomalies-porokeratosis syndrome (ORPHA:85199, very frequent)
